Structure: Eprpp
Species: Caenorhabditis elegans
Database: WormBase anatomy annotations
Description: embryonic cell
Identifier: WBbt:0006277
Parent terms: is a E lineage cell; is a embryonic cell

Genes expressed here (7):
- elt-2 (Transcription factor elt-2): WBPaper00003129
- F53H8.3 (Major facilitator superfamily (MFS) profile domain-containing protein): WBPaper00005281
- ges-1 (Gut esterase 1): WBPaper00040986
- hcp-3 (Histone H3-like centromeric protein hcp-3): uncertain, WBPaper00005281
- nhr-79 (Nuclear hormone receptor family member nhr-79;Nuclear receptor domain-containing protein): WBPaper00005281
- odd-1 (Protein odd-skipped-related 1)
- rsks-1 (Ribosomal protein S6 kinase beta): WBPaper00005281
